Gene set: H3K27me3 Neurosphere Cultured Cells Ganglionic Eminence Derived
Species: Homo sapiens
Database: Enrichr library Epigenomics Roadmap HM ChIP-seq
Set type: genes marked by a histone modification in a cell type, from ChIP-seq
Resource: http://www.roadmapepigenomics.org/

Genes (481):
SLC17A4 DACH1 BPIFB6 HAPLN4 PRSS56 FAM162B ELOVL3 SNTG2 DNAH8 SLC16A3 RNF125 SLC34A2 SAMD12 INSM1 UGT1A5 CLMP CHD5 SLAMF8 IFNA7 TFAP2E COCH SACK1C FOXC1 PRDM14 PLEK2
TTLL10 FBXL8 TTC22 CNTN2 ACSM1 IL31RA KLHL33 SLC35F3 TACR1 NIPAL4 CD3D KRTAP3-3 STMN2 RNF182 TUBAL3 G0S2 ANO2 UGT1A3 FPR1 CCL1 SDR16C5 EFCAB5 HMGCLL1 SHISA6 PAQR9
SRMS CACNA1G THRB PDE1C PIEZO2 HRC ADAMTS14 SCT ITGB3 IFNA2 KRTAP9-2 SIAH3 RASL10A SYT10 TMEM235 OTP KRTAP9-8 TNFSF9 SLCO2B1 ELMOD1 GALNTL6 SKOR1 CLIC6 UGT8 BIK
ACCSL TPM1 SLC35D3 DDIT4L KIRREL3 FLRT2 DOCK8 TFR2 LCE1E GCM2 ADAMTS17 EMB LCE1B KCTD8 ARR3 STAC MMP23B C1QTNF4 PRRX1 ID1 PCSK2 CTSH GPR6 TRPC6 SCGB3A1
CHRNB2 EPS8L1 FAM174B OR10H5 RNF222 HOOK1 HHIP SLC6A3 CNGA3 SVIL NRIP3 DIAPH2 DEFA5 IFNA21 CAPN8 PRTN3 GAS7 SNAP91 SERPINA7 BATF3 CCL17 GIPR RNF223 VSIG2 OR10H1
MIR184 OR8B12 ZG16 SHISA3 NPW IFNA16 NPY2R SH3GL2 CRYGN GDF10 CRCT1 MYH14 GATA4 RDH16 TRPM6 SEMA3F WNT5A CXCL10 ST6GALNAC1 OTOS CST11 FOXI3 SPNS2 IFNA4 NMUR1
EPAS1 CLDN9 OR10H2 SLC22A2 KLRG2 PKHD1L1 KRTAP1-4 SLC36A3 SLC22A16 CDON FGR ESRRG FGA KISS1 KRTAP9-7 DUOXA2 DOC2B CAV1 BEGAIN EGLN3 FBXO41 CD72 PTGS2 PMP22 FSCN2
VWF KRTAP5-10 ACR CD8B BMP8B KCNH1 ZNF683 KRTAP9-6 PHLDA2 COL15A1 MAL NKAIN2 CA5A ATP2C2 S1PR5 CNNM1 NLRP6 ARID3C DUOX2 COX6B2 TTC39A MT1X DKK2 RAB19 ADAMTS19
MYOCD CNFN FGFBP1 TRIM64 WDR72 GNG13 TNS3 YPEL4 SLC37A2 CTSS ADAM8 KCNS2 TRADD CDCP1 HAP1 APBB1IP NPHS2 IFNA14 NKX6-1 PRSS57 R3HDML CD8B2 ESRP2 TNFAIP2 RGS4
ADCYAP1R1 CYP26B1 SDR42E1 PDE4DIP CORO2A DOCK5 GRHL1 GALNT13 MEOX2 RBP7 RAB9A KRTAP9-4 CLCN4 MUC4 EPOR TRIM64C GJA10 DSC2 GDPD5 SLCO2A1 MIR137 VAT1L IFNA17 TRIM43 MAB21L3
PTGER1 ICOSLG DRD5 GPR26 LRRC2 PTPRD AGAP1 NOTUM KSR2 ENPP1 P2RX2 PATE3 CDH18 IL17C SGCZ ADAM19 FREM3 TNFRSF1B GPR50 SNX31 TBL1X USP26 TRIM49C ARHGDIG TBXA2R
AHNAK IFNA1 SPHKAP LRRC43 MYRIP DCX OR4D10 RNF39 OR4E2 SIGLEC14 EPCAM TRIM51 ZG16B NPFFR1 IFNA10 MATN3 NR3C2 NEUROD4 MPZ FRMD7 KRTAP1-3 TBC1D8B CFTR ARHGAP22 HOTAIR
SLC7A4 SHROOM1 GIPC2 CHGA CCDC166 GPR139 TRIM64B TRIM51G RASGRF2 PDLIM2 GABRG1 F11R TSLP QRFPR PITPNM3 SPO11 PERP PCDHGB5 MMP24 LRIT2 TNNT2 STXBP2 OTC SYK SSTR2
DNAH2 TMEM132D BEST2 KRTAP1-5 TEKT1 FLT1 MTMR7 CLDN11 CDX4 PANX3 TRIM49D1 FAM187B KCNC4 SP7 MT2A C1QL2 CDH12 NEFH TBX3 PTPRN2 RSPO2 KCNB2 PCSK9 TMEM45B MIR496
VSTM2B GNA14 KCNV1 PENK CD48 UNC5C KRTAP1-1 OR1N1 EPN3 GALR1 EGFLAM BMP8A RARB LCE1C MEGF6 ZSCAN18 TLR7 TMEM26 BMPER TRIM49 DOK7 BSND GATA3 MIR1179 COL2A1
UGT1A4 IL17F CGNL1 CD22 KRTAP9-9 ESYT3 PTGDR CA8 EFNA3 GIPC3 VSTM2A TLR2 MYH13 QPCT SYNGR3 ABR HS3ST4 ARHGAP27 MIR193A OXGR1 IFNA5 PCDH20 NKAPL PAPOLB GLB1L3
ATP8B1 HTR2C SNAI3 RASSF6 DCHS2 XKR4 TNMD IFNA13 HPCA RGL3 CYP26A1 GPR150 IL17A KRTAP5-2 SCIN PROKR2 HHIPL1 SLC15A1 SOWAHB TNFSF8 BCL6B ZNF366 MIR196B KCNJ15 IFNA8
CST6 NTF4 HMGCS2 CNTN4 LIN28A TRIM49D2 GAL HCRTR2 SIGLEC5 MYF5 KRTAP5-7 FGF3 NFASC HAPLN3 RBFOX1 CNTN5 MFAP2 CRYBB2 MAK AP1M2 MTNR1B CYP2G1P ITGAM TRIM71 CALB1
SRD5A2 NIPAL1 TPH2 GALR3 SH3BGRL2 SEMA3C COL12A1 SLA IFNA6 TBC1D30 CCR2 VWC2 ADRB2 MMP28 LCN10 TRIM49B MAB21L2 TRIM43B KLHL1 RIPPLY2 KRTAP9-3 ALG13 CHRDL2 TRIM77 SPNS3
RAP2C ANTXRL SALL4 SACK1B TBL1Y LMX1A
